# PMC2714185__F3

Organism: Homo sapiens
Source: Harmonizome dataset PFOCR Pathway Figure Associations 2023
Set type: pathway

Major regulatory steps in the process of DNA damage response (DDR) (Pathway Figure Optical Character Recognition, )

Genes (11):
- ATM (ATM serine/threonine kinase)
- ATR (ATR checkpoint kinase)
- ATRIP (ATR interacting protein)
- BRCA1 (BRCA1 DNA repair associated)
- BRCA2 (BRCA2 DNA repair associated)
- MDC1 (mediator of DNA damage checkpoint 1)
- MRE11 (MRE11 double strand break repair nuclease)
- PML (PML nuclear body scaffold)
- RAD50 (RAD50 double strand break repair protein)
- RAD51 (RAD51 recombinase)
- RAD52 (RAD52 DNA repair protein)

Study: PMC2714185
Link: https://pfocr.wikipathways.org/figures/PMC2714185__F3.html
